Organism: Drosophila melanogaster
Source: FlyEnrichr library GO Biological Process GeneRIF Predicted zscore
Set type: genes predicted for the term from their co-expression with genes already linked to it

Genes (68):
Acsl, Amph, anchor, Arr2, bdl, betaTub97EF, bgm, boss, Cds, CG17919, cry, Culd, speck, Dif, dnr1, DopEcR, dsb, eas, Fbxl4, Fmo-2, Gk1, Gpdh1, HDAC6, Idgf4, Idh,
inaD, Iris, Irk2, Lgr1, List, Loxl2, Lpin, Marf, Mhcl, Mob2, mxt, nec, Nep1, Nep4, ninaB, ninaC, ninaE, norpA, Oda, Pdh, per, PGRP-LC, Pkn, Pph13, qvr,
rtp, siz, SPE, stmA, syd, Syn, t, Tg, tim, Treh, trp, trpl, tsl, unc79, unc80, wat, whd, wit

Gene list: cation homeostasis (GO:0055080)
